Organism: Homo sapiens
Source: Harmonizome dataset HMDB Metabolites of Enzymes
Set type: metabolite
Association: protein-metabolite associations by manual literature curation
Measurement: association by literature curation

Genes (80):
- ACAP1 (ArfGAP with coiled-coil, ankyrin repeat and PH domains 1)
- ASAP1 (ArfGAP with SH3 domain, ankyrin repeat and PH domain 1)
- ATP10A (ATPase phospholipid transporting 10A (putative))
- ATP10B (ATPase phospholipid transporting 10B (putative))
- ATP10D (ATPase phospholipid transporting 10D (putative))
- ATP11A (ATPase phospholipid transporting 11A)
- ATP11B (ATPase phospholipid transporting 11B (putative))
- ATP11C (ATPase phospholipid transporting 11C (ATP11C blood group))
- ATP8A1 (ATPase phospholipid transporting 8A1)
- ATP8A2 (ATPase phospholipid transporting 8A2)
- ATP8B1 (ATPase phospholipid transporting 8B1)
- ATP8B2 (ATPase phospholipid transporting 8B2)
- ATP8B3 (ATPase phospholipid transporting 8B3)
- ATP8B4 (ATPase phospholipid transporting 8B4 (putative))
- ATP9A (ATPase phospholipid transporting 9A)
- CAVIN2 (caveolae associated protein 2)
- INPP5D (inositol polyphosphate-5-phosphatase D)
- INPPL1 (inositol polyphosphate phosphatase like 1)
- PIGA (phosphatidylinositol glycan anchor biosynthesis class A)
- PIGB (phosphatidylinositol glycan anchor biosynthesis class B)
- PIGC (phosphatidylinositol glycan anchor biosynthesis class C)
- PIGF (phosphatidylinositol glycan anchor biosynthesis class F)
- PIGG (phosphatidylinositol glycan anchor biosynthesis class G (EMM blood group))
- PIGH (phosphatidylinositol glycan anchor biosynthesis class H)
- PIGL (phosphatidylinositol glycan anchor biosynthesis class L)
- PIGM (phosphatidylinositol glycan anchor biosynthesis class M)
- PIGN (phosphatidylinositol glycan anchor biosynthesis class N)
- PIGO (phosphatidylinositol glycan anchor biosynthesis class O)
- PIGQ (phosphatidylinositol glycan anchor biosynthesis class Q)
- PIGS (phosphatidylinositol glycan anchor biosynthesis class S)
- PIGT (phosphatidylinositol glycan anchor biosynthesis class T)
- PIGU (phosphatidylinositol glycan anchor biosynthesis class U)
- PIGV (phosphatidylinositol glycan anchor biosynthesis class V)
- PIGW (phosphatidylinositol glycan anchor biosynthesis class W)
- PIGX (phosphatidylinositol glycan anchor biosynthesis class X)
- PIGY (phosphatidylinositol glycan anchor biosynthesis class Y)
- PIGZ (phosphatidylinositol glycan anchor biosynthesis class Z (Gwada blood group))
- PIK3C3 (phosphatidylinositol 3-kinase catalytic subunit type 3)
- PIK3CA (phosphatidylinositol-4,5-bisphosphate 3-kinase catalytic subunit alpha)
- PIK3CB (phosphatidylinositol-4,5-bisphosphate 3-kinase catalytic subunit beta)
- PIK3CD (phosphatidylinositol-4,5-bisphosphate 3-kinase catalytic subunit delta)
- PIK3CG (phosphatidylinositol-4,5-bisphosphate 3-kinase catalytic subunit gamma)
- PIP4P1 (phosphatidylinositol-4,5-bisphosphate 4-phosphatase 1)
- PIP4P2 (phosphatidylinositol-4,5-bisphosphate 4-phosphatase 2)
- PISD (phosphatidylserine decarboxylase)
- PITPNA (phosphatidylinositol transfer protein alpha)
- PITPNB (phosphatidylinositol transfer protein beta)
- PITPNC1 (phosphatidylinositol transfer protein cytoplasmic 1)
- PITPNM1 (phosphatidylinositol transfer protein membrane associated 1)
- PITPNM2 (phosphatidylinositol transfer protein membrane associated 2)
- PITPNM3 (PITPNM family member 3)
- PLA1A (phospholipase A1 member A)
- PLCB1 (phospholipase C beta 1)
- PLCB2 (phospholipase C beta 2)
- PLCB3 (phospholipase C beta 3)
- PLCB4 (phospholipase C beta 4)
- PLCD1 (phospholipase C delta 1)
- PLCD3 (phospholipase C delta 3)
- PLCD4 (phospholipase C delta 4)
- PLCE1 (phospholipase C epsilon 1)
- PLCG1 (phospholipase C gamma 1)
- PLCG2 (phospholipase C gamma 2)
- PLCH1 (phospholipase C eta 1)
- PLCH2 (phospholipase C eta 2)
- PLCXD1 (phosphatidylinositol specific phospholipase C X domain containing 1)
- PLCXD2 (phosphatidylinositol specific phospholipase C X domain containing 2)
- PLCXD3 (phosphatidylinositol specific phospholipase C X domain containing 3)
- PLCZ1 (phospholipase C zeta 1)
- PLEKHA8 (pleckstrin homology domain containing A8)
- PLSCR1 (phospholipid scramblase 1)
- PLSCR2 (phospholipid scramblase 2)
- PLSCR3 (phospholipid scramblase 3)
- PLSCR4 (phospholipid scramblase 4)
- PLSCR5 (phospholipid scramblase family member 5)
- PLTP (phospholipid transfer protein)
- PREX1 (phosphatidylinositol-3,4,5-trisphosphate dependent Rac exchange factor 1)
- PTDSS1 (phosphatidylserine synthase 1)
- PTDSS2 (phosphatidylserine synthase 2)
- PTEN (phosphatase and tensin homolog)
- TPTE2 (transmembrane phosphoinositide 3-phosphatase and tensin homolog 2)

Gene list: PI(22:3(10Z,13Z,16Z)/18:3(9Z,12Z,15Z))
Link: http://www.hmdb.ca/metabolites/HMDB09911
